Organism: Sus scrofa
Source: Gene Ontology annotations
Aspect: biological process
Evidence codes: IEA electronic annotation

Genes annotated directly (2):
- BAZ1B (bromodomain adjacent to zinc finger domain 1B): involved in, IEA
- SMARCA5 (SWI/SNF related, matrix associated, actin dependent regulator of chromatin, subfamily a, member 5): involved in, IEA

GO term: negative regulation of mitotic chromosome condensation
Any process that stops, prevents or reduces the frequency, rate or extent of mitotic chromosome condensation.
Identifier: GO:1905213
Parent terms: is a negative regulation of cell cycle process; is a negative regulation of chromosome condensation; is a regulation of mitotic chromosome condensation
Regulates: negatively regulates mitotic chromosome condensation
